Pseudechis colletti: curated Gene Ontology annotations
Source: UniProt-GOA
Evidence codes: EXP inferred from experiment

extracellular region (cellular component, GO:0005576)
- P0DXT0 (Alpha-elapitoxin-Pc1): located in, EXP PMID:23545348
